Organism: Homo sapiens
Source: Harmonizome dataset COMPARTMENTS Text-mining Protein Localization Evidence Scores
Set type: cellular component
Association: protein-cellular component associations from automated text-mining of biomedical literature
Measurement: association by text-mining

Genes (32):
- CD79A (CD79a molecule)
- CCL25 (C-C motif chemokine ligand 25)
- TGFB1 (transforming growth factor beta 1)
- IGHV1-2 (immunoglobulin heavy variable 1-2)
- IL5 (interleukin 5)
- C1GALT1C1 (C1GALT1 specific chaperone 1)
- IGHV4-39 (immunoglobulin heavy variable 4-39)
- MADCAM1 (mucosal vascular addressin cell adhesion molecule 1)
- CCL21 (C-C motif chemokine ligand 21)
- CCL19 (C-C motif chemokine ligand 19)
- CD5 (CD5 molecule)
- STX1B (syntaxin 1B)
- CD4 (CD4 molecule)
- CD19 (CD19 molecule)
- MLN (motilin)
- SLC3A2 (solute carrier family 3 member 2)
- CD38 (CD38 molecule)
- CD40LG (CD40 ligand)
- CXCL12 (C-X-C motif chemokine ligand 12)
- LTA (lymphotoxin alpha)
- EPX (eosinophil peroxidase)
- CXCR3 (C-X-C motif chemokine receptor 3)
- IL4 (interleukin 4)
- CD27 (CD27 molecule)
- THY1 (Thy-1 cell surface antigen)
- AICDA (activation induced cytidine deaminase)
- RNASE3 (ribonuclease A family member 3)
- PIGA (phosphatidylinositol glycan anchor biosynthesis class A)
- CXCL9 (C-X-C motif chemokine ligand 9)
- ETS1 (ETS proto-oncogene 1, transcription factor)
- BCL6 (BCL6 transcription repressor)
- VCAM1 (vascular cell adhesion molecule 1)

Gene set: iga b cell receptor complex
An IgA immunoglobulin complex that is present in the plasma membrane of B cells and is composed of two identical immunoglobulin heavy chains of an IgA isotype and two identical immunoglobulin light chains and a signaling subunit, a heterodimer of the Ig-alpha and Ig-beta proteins. (Gene Ontology, GO_0071747)
